Organism: Rattus norvegicus
Source: Rat Genome Database disease ontology annotations
Evidence codes: ISO sequence orthology

Genes annotated directly (1):
- En1 (engrailed homeobox 1): ISO from ClinVar; ISO from OMIM

Disease: ENDOVE SYNDROME, LIMB-BRAIN TYPE
This is a disease characterized by marked mesomelic shortening of the lower limbs due to severe hypoplasia of the tibia and fibula. The talus is absent and foot bones are rudimentary. Hands have four short, malformed fingers, and nails are absent on some fingers. In addition, there is cerebellar aplasia with hypoplasia of the brain stem.
Identifier: DOID:9000530
Synonyms: EN1 SYNDROME; ENDOVESLB; Limb-brain ENDOVE syndrome; MESOMELIA OF LOWER EXTREMITIES WITH HAND, FOOT, AND BRAIN ANOMALIES; MLEHFB
Parent terms: is a Neurodevelopmental Disorders; is a Congenital Limb Deformities
